Curated Gene Ontology annotations of one organism
Evidence codes: IPI physical interaction; ISS sequence or structural similarity

cytoplasm (cellular component, GO:0005737)
- aroB (3-dehydroquinate synthase): located in, ISS

extracellular region (cellular component, GO:0005576)
- incA (Inclusion membrane protein A): located in, ISS

periplasmic space (cellular component, GO:0042597)
- CCA_00975 (Protein TolB homolog): located in, ISS

3-dehydroquinate synthase activity (molecular function, GO:0003856)
- aroB: enables, ISS

protein binding (molecular function, GO:0005515)
- CCA_00170 (DUF1547 domain-containing protein): enables, IPI with UniProtKB:Q05397 (occurs in focal adhesion; occurs in stress fiber) PMID:25193659

transaldolase activity (molecular function, GO:0004801)
- tal (Transaldolase): enables, ISS

Organism: Chlamydia caviae GPIC
